sperm head-tail coupling apparatus
Xenopus tropicalis, Gene Ontology annotations

A centrosome-based structure consisting of two cylindrical microtubule-based centrioles and associated components which anchors the flagellum to the sperm head.

Identifier: GO:0120212
Synonyms: head-tail coupling apparatus
Parent terms: is a cellular anatomical structure
Aspect: cellular component
Evidence codes: IBA biological aspect of ancestor; IEA electronic annotation

Genes annotated directly (5):
- ift88 (intraflagellar transport 88): located in, IEA
- LOC100495973 (polyamine-modulated factor 1-binding protein 1): is active in, IBA
- pmfbp1 (polyamine modulated factor 1 binding protein 1): is active in, IBA
- spata6 (spermatogenesis associated 6): located in, IEA
- spata6l (spermatogenesis associated 6-like): located in, IEA
